Organism: Schizosaccharomyces pombe
Source: PomBase single-locus phenotype annotations

Genes whose perturbation gives this phenotype (21):
- fkh2 (DNA-binding forkhead transcription factor Fkh2): fkh2-S481D (amino_acid_mutation, Not assayed or wild type, gel electrophoresis) PMID:26804917
- slx8 (SUMO-targeted ubiquitin-protein ligase E3 Slx8): slx8-R247G (amino_acid_mutation, Not assayed or wild type, Chromatin immunoprecipitation experiment) PMID:28552615
- nro1 (protein Nro1): nro1delta (deletion, Chromatin immunoprecipitation experiment) PMID:22017871
- sfr1 (DNA recombination mediator Sfr1): sfr1-4A (amino_acid_mutation, Not assayed or wild type, Electrophoretic mobility shift assay data) PMID:32204793; sfr1-3A (amino_acid_mutation, Not assayed or wild type, Electrophoretic mobility shift assay data) PMID:32204793
- ste11 (DNA-binding transcription factor Ste11): ste11(1-91) (partial_amino_acid_deletion, Not assayed or wild type, Enzyme assay data) PMID:10867006
- taz1 (telomere length regulator): taz1-L445R (amino_acid_mutation, Not assayed or wild type, reporter gene assay) PMID:26088418
- sap1 (switch-activating protein Sap1): sap1-M41T (amino_acid_mutation, Not assayed or wild type, Other) PMID:8065904; sap1delta144-254 (partial_amino_acid_deletion, Not assayed or wild type, Electrophoretic mobility shift assay data) PMID:8065904; sap1-S87P (amino_acid_mutation, Not assayed or wild type, Other) PMID:8065904; 15 more
- ctp1 (CtIP family endonuclease): ctp1-K195A (amino_acid_mutation, Not assayed or wild type, gel electrophoresis) PMID:25580577; ctp1-F292A (amino_acid_mutation, Not assayed or wild type, gel electrophoresis) PMID:25580577; ctp1-D291A (amino_acid_mutation, Not assayed or wild type, gel electrophoresis) PMID:25580577; 10 more
- bqt4 (integral nuclear inner membrane protein Bqt4): bqt4-3E-A (amino_acid_mutation, Not assayed or wild type, Enzyme assay data) PMID:30503780; bqt4-3E-B (amino_acid_mutation, Not assayed or wild type, Enzyme assay data) PMID:30503780
- swi1 (replication fork protection complex subunit Swi1): swi1-DDT-h2 (amino_acid_mutation, Not assayed or wild type, Chromatin immunoprecipitation experiment) PMID:22952839; swi1delta (deletion, Chromatin immunoprecipitation experiment) PMID:22952839; swi1-DDT-h3 (amino_acid_mutation, Not assayed or wild type, Chromatin immunoprecipitation experiment) PMID:22952839
- loz1 (zf-C2H2 type transcription factor): loz1-25 (amino_acid_mutation, Not assayed or wild type, Electrophoretic mobility shift assay data) PMID:24831008; loz1-K33 (amino_acid_mutation, Not assayed or wild type, Electrophoretic mobility shift assay data) PMID:24831008
- chp2 (heterochromatin (HP1) family chromodomain protein Chp2): chp2-CSD2A (amino_acid_mutation, Not assayed or wild type, Electrophoretic mobility shift assay data) PMID:37400983
- hsf1 (DNA-binding transcription factor Hsf1): hsf1delta505-609 (partial_amino_acid_deletion, Not assayed or wild type, Electrophoretic mobility shift assay data) PMID:10071222
- pcr1 (DNA-binding transcription factor Pcr1): pcr1delta16-171 (partial_amino_acid_deletion, Not assayed or wild type, gel electrophoresis) PMID:8552099
- cce1 (cruciform cutting endonuclease Cce1): cce1deltaSAP+delta244-258 (partial_amino_acid_deletion, Not assayed or wild type, gel electrophoresis) PMID:12823554
- hnt3 (aprataxin-like protein): hnt3-H165E (amino_acid_mutation, Not assayed or wild type, Other) PMID:21984210; hnt3-F65A (amino_acid_mutation, Not assayed or wild type, Other) PMID:21984210; hnt3-K161E (amino_acid_mutation, Not assayed or wild type, Other) PMID:21984210; 2 more
- swi6 (heterochromatin (HP1) family chromodomain protein Swi6): swi6-N(1-80) (partial_amino_acid_deletion, Not assayed or wild type, Electrophoretic mobility shift assay data) PMID:37400983
- atl1 (alkyltransferase-like protein Atl1): atl1-R69A (amino_acid_mutation, Not assayed or wild type, Other) PMID:23112169; atl1-R69F (amino_acid_mutation, Not assayed or wild type, Other) PMID:23112169
- pot1 (shelterin complex subunit Pot1): pot1-F88A (amino_acid_mutation, Not assayed or wild type, Substance quantification) PMID:22978652
- cdc10 (DNA-binding transcription factor, MBF transcription factor complex subunit Cdc10): cdc10-129 (amino_acid_mutation, Not assayed or wild type, Electrophoretic mobility shift assay data) PMID:7916653
- ofd1 (2-oxoglutarate and Fe(2+) dioxygenase domain-containing protein 1): ofd1-CTD (partial_amino_acid_deletion, Overexpression, Chromatin immunoprecipitation experiment) PMID:22017871; ofd1-H142A (amino_acid_mutation, Not assayed or wild type, Chromatin immunoprecipitation experiment) PMID:22017871

Further genes annotated to more specific terms (26):
- abp2 (ARS-binding protein Abp2)
- brc1 (BRCT domain protein Brc1)
- cdc23 (MCM-associated protein Mcm10)
- clr4 (histone lysine H3-K9 methyltransferase (Suv39) Clr4)
- cut14 (condensin complex SMC subunit Smc2)
- fep1 (Fe-sensing transcription factor Fep1)
- mis4 (adherin Mis4)
- msh2 (DNA mismatch repair protein)
- nse3 (Smc5-6 complex non-SMC MAGE family subunit Nse3)
- nse6 (Smc5-6 complex non-SMC subunit Nse6)
- pcf1 (histone H3-H4 chaperone, CAF assembly factor (CAF-1) complex subunit A Pcf1)
- pdp1 (PWWP domain protein Pdp1)
- pho7 (transcription factor Pho1)
- prf1 (RNA polymerase II-associated Paf1 complex protein)
- prr1 (stress-responsive DNA-binding transcription factor Prr1)
- rad50 (DNA repair protein Rad50)
- rad51 (RecA family recombinase RAD51)
- rad52 (DNA recombination mediator Rad52 (previously Rad22))
- reb1 (RNA polymerase I transcription termination factor/ RNA polymerase II transcription factor Reb1)
- smc5 (Smc5-6 complex SMC P-loop ATPase subunit Smc5)
- srw1 (substrate-specific mitotic G1 APC coactivator Srw1/Ste9)
- ssb1 (DNA replication factor A subunit Ssb1)
- swi2 (DNA recombination mediator Swi2)
- swi3 (replication fork protection complex subunit Swi3)
- tbf1 (DNA-binding factor Trf1)
- tsn1 (translin)

Phenotype: decreased DNA binding
A molecular function phenotype in which occurrence of DNA binding by a gene product is decreased, when a gene or the bound DNA sequence is mutated. The affected gene product may be encoded by the mutated gene, or by a different gene.
Identifier: FYPO:0000658
Synonyms: reduced DNA binding
Parent terms: is a abnormal DNA binding
Child terms with annotated genes: decreased DNA replication origin binding (1); decreased RNA polymerase II proximal promoter sequence-specific DNA binding (7); decreased microsatellite DNA binding (1); decreased single-stranded DNA binding (6); decreased double-stranded DNA binding (11); decreased T-G mismatch DNA binding (1); decreased DNA binding at double-strand break (2); decreased rDNA spacer replication fork barrier binding (1)
